PC(18:3(9Z,12Z,15Z)/20:4(8Z,11Z,14Z,17Z))
Homo sapiens, Harmonizome dataset HMDB Metabolites of Enzymes

Link: http://www.hmdb.ca/metabolites/HMDB08214
Set type: metabolite
Association: protein-metabolite associations by manual literature curation
Measurement: association by literature curation

Genes (77):
- ABCB4 (ATP binding cassette subfamily B member 4)
- APOA5 (apolipoprotein A5)
- ARFGAP1 (ARF GTPase activating protein 1)
- ATP10A (ATPase phospholipid transporting 10A (putative))
- ATP10B (ATPase phospholipid transporting 10B (putative))
- ATP10D (ATPase phospholipid transporting 10D (putative))
- ATP11A (ATPase phospholipid transporting 11A)
- ATP11B (ATPase phospholipid transporting 11B (putative))
- ATP11C (ATPase phospholipid transporting 11C (ATP11C blood group))
- ATP8A1 (ATPase phospholipid transporting 8A1)
- ATP8A2 (ATPase phospholipid transporting 8A2)
- ATP8B1 (ATPase phospholipid transporting 8B1)
- ATP8B2 (ATPase phospholipid transporting 8B2)
- ATP8B3 (ATPase phospholipid transporting 8B3)
- ATP8B4 (ATPase phospholipid transporting 8B4 (putative))
- ATP9A (ATPase phospholipid transporting 9A)
- BDH1 (3-hydroxybutyrate dehydrogenase 1)
- CEPT1 (choline/ethanolamine phosphotransferase 1)
- CHKA (choline kinase alpha)
- CHPT1 (choline phosphotransferase 1)
- CLC (Charcot-Leyden crystal galectin)
- LCAT (lecithin-cholesterol acyltransferase)
- LPCAT1 (lysophosphatidylcholine acyltransferase 1)
- LPCAT2 (lysophosphatidylcholine acyltransferase 2)
- LPCAT3 (lysophosphatidylcholine acyltransferase 3)
- LRAT (lecithin retinol acyltransferase)
- LYPLA1 (lysophospholipase 1)
- LYPLA2 (lysophospholipase 2)
- MOGAT2 (monoacylglycerol O-acyltransferase 2)
- PCTP (phosphatidylcholine transfer protein)
- PCYT1A (phosphate cytidylyltransferase 1A, choline)
- PCYT1B (phosphate cytidylyltransferase 1B, choline)
- PEBP1 (phosphatidylethanolamine binding protein 1)
- PEBP4 (phosphatidylethanolamine binding protein 4)
- PEMT (phosphatidylethanolamine N-methyltransferase)
- PITPNA (phosphatidylinositol transfer protein alpha)
- PITPNB (phosphatidylinositol transfer protein beta)
- PITPNM1 (phosphatidylinositol transfer protein membrane associated 1)
- PITPNM2 (phosphatidylinositol transfer protein membrane associated 2)
- PITPNM3 (PITPNM family member 3)
- PLA2G10 (phospholipase A2 group X)
- PLA2G12A (phospholipase A2 group XIIA)
- PLA2G12B (phospholipase A2 group XIIB)
- PLA2G15 (phospholipase A2 group XV)
- PLA2G1B (phospholipase A2 group IB)
- PLA2G2A (phospholipase A2 group IIA)
- PLA2G2C (phospholipase A2 group IIC)
- PLA2G2D (phospholipase A2 group IID)
- PLA2G2E (phospholipase A2 group IIE)
- PLA2G2F (phospholipase A2 group IIF)
- PLA2G3 (phospholipase A2 group III)
- PLA2G4A (phospholipase A2 group IVA)
- PLA2G4B (phospholipase A2 group IVB)
- PLA2G4C (phospholipase A2 group IVC)
- PLA2G4D (phospholipase A2 group IVD)
- PLA2G4E (phospholipase A2 group IVE)
- PLA2G4F (phospholipase A2 group IVF)
- PLA2G5 (phospholipase A2 group V)
- PLA2G6 (phospholipase A2 group VI)
- PLB1 (phospholipase B1)
- PLCD3 (phospholipase C delta 3)
- PLD1 (phospholipase D1)
- PLD2 (phospholipase D2)
- PLD3 (phospholipase D family member 3)
- PLD4 (phospholipase D family member 4)
- PLD6 (phospholipase D family member 6)
- PLSCR1 (phospholipid scramblase 1)
- PLSCR2 (phospholipid scramblase 2)
- PLSCR3 (phospholipid scramblase 3)
- PLSCR4 (phospholipid scramblase 4)
- PLSCR5 (phospholipid scramblase family member 5)
- PLTP (phospholipid transfer protein)
- PNPLA6 (patatin like domain 6, lysophospholipase)
- PTDSS1 (phosphatidylserine synthase 1)
- SCGB1A1 (secretoglobin family 1A member 1)
- SGMS1 (sphingomyelin synthase 1)
- SGMS2 (sphingomyelin synthase 2)
